Curated gene-disease associations, DisGeNET
Organism: Homo sapiens
Each line gives the genes, then the name.

CAV3, OXTR, SRGAP3 -> Chromosome 3, monosomy 3p25
NKX2-5, NSD1 -> Chromosome 5, monosomy 5q35
NIPBL -> Chromosome 5p13 Duplication Syndrome
GATA4 -> Chromosome 8, monosomy 8p23 1
CDKN2A, RAD51D -> Chromosome Deletion
WRN, PNKP -> Chromosome Instability Syndromes
IQSEC2 -> Chromosome Xp11.23-P11.22 Duplication Syndrome
MECP2 -> Chromosome Xq28 Duplication Syndrome
IL10 -> Chronic Bacterial Prostatitis
CD59 -> Chronic Hemolysis
STAT3 -> Chronic Lymphoproliferative Disorder of NK-Cells
DRD4, SLC6A3 -> Chronic Motor or Vocal Tic Disorder
CSF3R -> Chronic Neutrophilic Leukemia
TNFSF11, CXCL12 -> Chronic Periodontitis
IL10 -> Chronic Prostatitis with Chronic Pelvic Pain Syndrome
SGO1 -> Chronic atrial and intestinal dysrhythmia
HLA-DPB1 -> Chronic berylliosis
SLC6A4, IDO1 -> Chronic depression
SLC5A6 -> Chronic diarrhea
PDGFRA, FIP1L1 -> Chronic eosinophilic leukemia
ATP2A2 -> Chronic heart failure
CXCL10, CXCL9, CXCL11 -> Chronic interstitial cystitis
DNAJB11 -> Chronic kidney disease stage 5
GINS1 -> Chronic neutropenia
SCN9A -> Chronic pain
NKX2-1, CACNA2D2 -> Chronic progressive chorea
AHR, PPARG, SGO1 -> Chronobiology Disorders
GPSM2 -> Chudley-Mccullough syndrome
SAR1B -> Chylomicron retention disease
PLAT, PTGS2 -> Chylopericardium
GCG, OXT -> Ciliary Body Spasm
HYDIN -> Ciliary Dyskinesia, Primary, 5
DNAH11 -> Ciliary Dyskinesia, Primary, 7, With Or Without Situs Inversus
RPGRIP1L, IFT122, INPP5E -> Ciliary Motility Disorders
AHR, PPARG, SGO1 -> Circadian Rhythm Disorders
KRT8, KRT18 -> Cirrhosis, Familial
ASS1 -> Citrullinemia
ASS1 -> Citrullinemia Type 1
CNR1 -> Clasp-Knife Spasticity
LMNB1, PLP1 -> Classic Pelizaeus-Merzbacher Disease
